Organism: Macaca mulatta
Source: Gene Ontology annotations
Aspect: molecular function
Evidence codes: IEA electronic annotation

Genes annotated directly (3):
- POLR3B (RNA polymerase III subunit B): enables, IEA
- POLR2B (RNA polymerase II subunit B): enables, IEA
- POLR1B (RNA polymerase I subunit B): enables, IEA

GO term: ribonucleoside binding
Binding to a ribonucleoside, a compound consisting of a purine or pyrimidine nitrogenous base linked to ribose.
Identifier: GO:0032549
Parent terms: is a nucleoside binding
